# endocardial cushion development

Organism: Macaca mulatta
Source: Gene Ontology annotations
Aspect: biological process
Evidence codes: IEA electronic annotation

The progression of a cardiac cushion over time, from its initial formation to the mature structure. The endocardial cushion is a specialized region of mesenchymal cells that will give rise to the heart septa and valves.

Genes annotated directly: involved in, IEA (5):
- BMP4 (bone morphogenetic protein 4)
- BMPR2 (bone morphogenetic protein receptor type 2)
- FOXF1 (forkhead box F1)
- GATA4 (GATA binding protein 4)
- RBM24 (RNA binding motif protein 24)

Further genes annotated to more specific terms (24):
ACVR1, ACVRL1, ADAMTS5, APLNR, BMP2, BMP7, BMPR1A, DCHS1, ENG, GATA5, HEYL, ISL1, JAG1, NOG, NOTCH1, RBPJ, SMAD2, SNAI1, SOX9, TBX2, TBX20, TBX3, TGFB2, TGFBR2

Identifier: GO:0003197
Parent terms: is a mesenchyme development; part of heart development
Child terms with annotated genes: endocardial cushion morphogenesis (23); endocardial cushion cell differentiation (2)
